Organism: Mus musculus
Source: Gene Ontology annotations
Aspect: molecular function
Evidence codes: IEA electronic annotation; ISO sequence orthology; ISS sequence or structural similarity

Genes annotated directly (1):
- Ep300 (E1A binding protein p300): enables, ISS (part of transcription initiation-coupled chromatin remodeling; part of positive regulation of transcription by RNA polymerase II); IEA; ISO

GO term: histone lactyltransferase (CoA-dependent) activity
Catalysis of the reaction: (L-lysyl-[histone] + lactoyl-CoA = CoA + H+ + N(6)-lactoyl-L-lysyl-[histone].
Identifier: GO:0120301
Synonyms: histone lactyltransferase (CoA dependent) activity; histone lactyltransferase activity (CoA dependent)
Parent terms: is a peptide lactyltransferase (CoA-dependent) activity; is a histone modifying activity
